Gene list: GOBP_ANTIGEN_PROCESSING_AND_PRESENTATION_OF_EXOGENOUS_PEPTIDE_ANTIGEN_VIA_MHC_CLASS_II
Species: Homo sapiens
Database: MSigDB 2026.2.Hs, GO biological process
Description: antigen processing and presentation of exogenous peptide antigen via MHC class II
Exact source: GO:0019886

Members (27):
HLA-DOA, CTSD, IFI30, HLA-DQB2, CTSL, CTSV, HLA-DRB3, HLA-DRB4, LGMN, HLA-DRB5, HLA-DQB1, HLA-DPA1, CTSS, HLA-DRA, HLA-DQA1, HLA-DQA2, PIKFYVE, DNM2, FCGR2B, HLA-DOB, HLA-DMB, HLA-DPB1, CTSF, HLA-DRB1, B2M,
HLA-DMA, CTSE
